Organism: Canis lupus familiaris
Source: Gene Ontology annotations
Aspect: cellular component
Evidence codes: IBA biological aspect of ancestor; IEA electronic annotation

Genes annotated directly (2):
- DAG1: part of, IBA; IEA
- SGCB (sarcoglycan beta): part of, IEA

Further genes annotated to more specific terms (5):
- SGCA (sarcoglycan alpha)
- SGCD (sarcoglycan delta)
- SGCE (sarcoglycan epsilon)
- SGCG (sarcoglycan gamma)
- SGCZ (sarcoglycan zeta)

GO term: dystroglycan complex
A protein complex that includes alpha- and beta-dystroglycan, which are alternative products of the same gene; the laminin-binding component of the dystrophin-associated glycoprotein complex, providing a link between the subsarcolemmal cytoskeleton (in muscle cells) and the extracellular matrix. Alpha-dystroglycan is an extracellular protein binding to alpha-laminin and to beta-dystroglycan; beta-dystroglycan is a transmembrane protein which binds alpha-dystroglycan and dystrophin.
Identifier: GO:0016011
Parent terms: is a plasma membrane protein complex; part of dystrophin-associated glycoprotein complex
Child terms with annotated genes: sarcoglycan complex (6)
